Organism: Rattus norvegicus
Source: miEAA, miRWalk GO mature

microRNAs (1):
rno-miR-34a-5p

microRNA set: GO0003209 cardiac atrium morphogenesis
